Gene set: Mature Cd8 T Cell (id:400)
Species: Homo sapiens
Database: Enrichr library HuBMAP ASCT plus B augmented w RNAseq Coexpression
Set type: marker genes of a cell type
Resource: https://hubmapconsortium.github.io/ccf-asct-reporter/

Genes (104):
- BIN2 (bridging integrator 2)
- CCL5 (C-C motif chemokine ligand 5)
- CD2 (CD2 molecule)
- CD244 (CD244 molecule)
- CD247 (CD247 molecule)
- CD28 (CD28 molecule)
- CD3D (CD3 delta subunit of T-cell receptor complex)
- CD3E (CD3 epsilon subunit of T-cell receptor complex)
- CD3G (CD3 gamma subunit of T-cell receptor complex)
- CD40LG (CD40 ligand)
- CD48 (CD48 molecule)
- CD5 (CD5 molecule)
- CD52 (CD52 molecule)
- CD6 (CD6 molecule)
- CD8A (CD8 subunit alpha)
- CD8B (CD8 subunit beta)
- CD96 (CD96 molecule)
- CST7 (cystatin F)
- CTSW (cathepsin W)
- CXCR3 (C-X-C motif chemokine receptor 3)
- CYTIP (cytohesin 1 interacting protein)
- DOK2 (docking protein 2)
- DUSP2 (dual specificity phosphatase 2)
- FASLG (Fas ligand)
- FCRL6 (Fc receptor like 6)
- GBP5 (guanylate binding protein 5)
- GIMAP1 (GTPase, IMAP family member 1)
- GIMAP5 (GTPase, IMAP family member 5)
- GIMAP7 (GTPase, IMAP family member 7)
- GNLY (granulysin)
- GPR171 (G protein-coupled receptor 171)
- GZMA (granzyme A)
- GZMB (granzyme B)
- GZMH (granzyme H)
- GZMK (granzyme K)
- GZMM (granzyme M)
- HCST (hematopoietic cell signal transducer)
- ICOS (inducible T cell costimulator)
- IL18RAP (interleukin 18 receptor accessory protein)
- IL2RB (interleukin 2 receptor subunit beta)
- IL2RG (interleukin 2 receptor subunit gamma)
- IL32 (interleukin 32)
- ITGAL (integrin subunit alpha L)
- ITK (IL2 inducible T cell kinase)
- JAML (junction adhesion molecule like)
- KLRB1 (killer cell lectin like receptor B1)
- KLRG1 (killer cell lectin like receptor G1)
- LCK (LCK proto-oncogene, Src family tyrosine kinase)
- LTB (lymphotoxin beta)
- NCR3 (natural cytotoxicity triggering receptor 3)
- NKG7 (natural killer cell granule protein 7)
- P2RY10 (P2Y receptor family member 10)
- PRF1 (perforin 1)
- PTPRCAP (protein tyrosine phosphatase receptor type C associated protein)
- PYHIN1 (pyrin and HIN domain family member 1)
- S1PR4 (sphingosine-1-phosphate receptor 4)
- SASH3 (SAM and SH3 domain containing 3)
- SELL (selectin L)
- SH2D1A (SH2 domain containing 1A)
- SIRPG (signal regulatory protein gamma)
- SLAMF1 (signaling lymphocytic activation molecule family member 1)
- SLAMF6 (SLAM family member 6)
- TAGAP (T cell activation RhoGTPase activating protein)
- TBX21 (T-box transcription factor 21)
- THEMIS (thymocyte selection associated)
- TIGIT (T cell immunoreceptor with Ig and ITIM domains)
- TNFSF8 (TNF superfamily member 8)
- TRAC (T cell receptor alpha constant)
- TRAF3IP3 (TRAF3 interacting protein 3)
- TRAT1 (T cell receptor associated transmembrane adaptor 1)
- TRAV12-1 (T cell receptor alpha variable 12-1)
- TRAV12-2 (T cell receptor alpha variable 12-2)
- TRAV12-3 (T cell receptor alpha variable 12-3)
- TRAV13-1 (T cell receptor alpha variable 13-1)
- TRAV14DV4 (T cell receptor alpha variable 14/delta variable 4)
- TRAV17 (T cell receptor alpha variable 17)
- TRAV19 (T cell receptor alpha variable 19)
- TRAV21 (T cell receptor alpha variable 21)
- TRAV4 (T cell receptor alpha variable 4)
- TRAV8-2 (T cell receptor alpha variable 8-2)
- TRAV8-6 (T cell receptor alpha variable 8-6)
- TRBC1 (T cell receptor beta constant 1)
- TRBV19 (T cell receptor beta variable 19)
- TRBV2 (T cell receptor beta variable 2)
- TRBV20-1 (T cell receptor beta variable 20-1)
- TRBV27 (T cell receptor beta variable 27)
- TRBV29-1 (T cell receptor beta variable 29-1)
- TRBV3-1 (T cell receptor beta variable 3-1)
- TRBV4-1 (T cell receptor beta variable 4-1)
- TRBV5-1 (T cell receptor beta variable 5-1)
- TRBV5-4 (T cell receptor beta variable 5-4)
- TRBV6-5 (T cell receptor beta variable 6-5)
- TRBV7-2 (T cell receptor beta variable 7-2)
- TRBV7-9 (T cell receptor beta variable 7-9)
- TRBV9 (T cell receptor beta variable 9)
- TRDC (T cell receptor delta constant)
- TRGC2 (T cell receptor gamma constant 2)
- TRGV10 (T cell receptor gamma variable 10 (non-functional))
- TRGV2 (T cell receptor gamma variable 2)
- UBASH3A (ubiquitin associated and SH3 domain containing A)
- XCL2 (X-C motif chemokine ligand 2)
- ZAP70 (zeta chain of T cell receptor associated protein kinase 70)
- ZNF683 (zinc finger protein 683)
- ZNF831 (zinc finger protein 831)
